LINC03124 (Homo sapiens): relations recorded in curated interaction databases

LINC03124 interacts with DESI2 (BioGRID) [PMID 33961781]; NFKBIE (BioGRID) [PMID 33961781]; ONECUT1 (BIND) [PMID 14988562]; RELA (BioGRID) [PMID 33961781].